Disease: RIN2 syndrome
Species: Homo sapiens
Database: Orphanet rare diseases and associated genes
Description: RIN2 syndrome, formerly known as macrocephaly, alopecia, cutis laxa and scoliosis (MACS) syndrome, is a very rare inherited connective tissue disorder characterized by macrocephaly, sparse scalp hair, soft-redundant and hyperextensible skin, joint hypermobility, and scoliosis. Patients have progressive facial coarsening with downslanted palpebral fissures, upper eyelid fullness/infraorbital folds, thick/everted vermillion, gingival overgrowth and abnormal position of the teeth. Rarer manifestations such as abnormal high-pitched voice, bronchiectasis, hypergonadotropic hypergonadism and brachydactyly have also been reported.
Identifier: ORPHA:217335
Parent terms: is a Cutis laxa; is a Multiple congenital anomalies/dysmorphic syndrome-intellectual disability; is a Genetic multiple congenital anomalies/dysmorphic syndrome-intellectual disability

Associated genes (1):
- RIN2 (Ras and Rab interactor 2): disease-causing germline mutation(s) (loss of function), PMID:19631308 PMID:24449201
